# familial renal glucosuria

Organism: Xenopus tropicalis
Source: Alliance of Genome Resources disease annotations
Evidence codes: IEA electronic annotation

A renal glycosuria that has material basis in homozygous, compound heterozygous, or heterozygous mutation in the SLC5A2 gene on chromosome 16p11.2.

Associated genes (1):
- slc5a2 (solute carrier family 5 (sodium/glucose cotransporter), member 2): implicated via orthology, IEA based on SLC5A2 (Hsa)

Identifier: DOID:0070613
Synonyms: familial renal glycosuria; FRG; hereditary renal glycosuria; SGLT2 deficiency; SLC5A2-RELATED CONDITION
Parent terms: is a autosomal dominant disease; is a autosomal recessive disease; is a renal glycosuria
